Organism: Homo sapiens
Source: miEAA, NPInter precursor

microRNAs (1):
hsa-mir-1260b

microRNA set: VCPIP1
